# deafness, dystonia, and cerebral hypomyelination

Organism: Saccharomyces cerevisiae S288C
Source: Alliance of Genome Resources disease annotations
Evidence codes: IEA electronic annotation

A syndrome characterized by motor and intellectual disabilities, dystonia, sensorineural deafness, white-matter changes and disorganization of the Golgi apparatus that has material basis in heterozygous mutation in the BCAP31 gene on chromosome Xq28.

Associated genes (1):
- YET3 (Yet3p): implicated via orthology, IEA based on BCAP31 (Hsa)

Identifier: DOID:0112123
Synonyms: BCAP31-related condition; contiguous Abcd1/Dxs1375e deletion syndrome; DDCH; severe motor and intellectual disabilities-sensorineural deafness-dystonia syndrome; severe motor and intellectual disabilities-sensorineural hearing loss-dystonia syndrome
Parent terms: is a X-linked dominant disease; is a chromosomal disease; is a syndrome; is a Multiple Abnormalities
